Organism: Homo sapiens
Source: GTRD 20.06 (part 5 of 5)
Method: at least one ChIP-seq meta-cluster of the factor in the promoter, -1000 to +100 bp from the transcription start site

Bound genes, continued:
ENSG00000188223, WDR83, ENSG00000228327, ADORA2B, ZNF451, MPP3, AC012070.1, SIN3A, ZBTB44-DT, IGF2BP1, LOC100130612, PIKFYVE, SOCS6, PACRGL, CACFD1, SYNM, FLNB, GLS2, TCTN3, RNF4, ENSG00000258130, RNF187, ENSG00000230530, ENSG00000159216, LOC105369167,
ENTPD3, PCBP4, ENSG00000267178, RNA5SP379, RPL27AP2, PFN2, ENSG00000230339, AC137630.3, ARL6IP4, TESMIN, MIR548H2, MCMBP, HMOX2, ENSG00000261717, ZNF771, EIF3D, ENSG00000276185, SHMT2, RTKN, MRPL44, EP400P1, FANCG, HSD17B4, PCYOX1L, SLC25A3P1,
TGFBR2, GPAM, MEIOB, AC073263.2, RXRA, ADAMTS14, AHSA2P, BOLA3, FOXN4, PRDM8, CAMTA1, LOC112268270, AC010729.2, PPEF1, SLC9D1, RCL1, EXTL1, PRKAB1-AS1, SMPD4BP, PTPRD-DT, YIPF5, ENSG00000224476, MIR572, SZRD1, GID8,
FBLIM1, AC025165.5, ENSG00000229715, DENND2D, ENSG00000258999, NDFIP1, ZKSCAN8, SMU1, GMCL1P2, BORCS7, ZNF189, ATAD5, PHF1, LRIF1, ENSG00000230022, JDP2, DLGAP4-AS1, ADCY4, CYFIP1, SNORA74, HDGF, ZC3HC1, CCS, SHISAL2B, LOC105371508,
AC022007.1, USP6NL, BPIFB9P, AC080013.6, B4GAT1-DT, NEBL, RNU6-1104P, KIF3A, TMEM116, SOD1, PITX1, RPL26L1-AS1, AIMP2, EPPK1, GSTA4, ZNF649-AS1, DNAI4, RPL19, HNRNPL, TDRD5, TEX41, EXO5, AC083880.1, RNF126, OSBP2,
PLK3, GABPB2, ZNF853, ENSG00000249996, AQR, AC133552.5, ETFDH, SHANK2, CSNK2A1, SMARCC2, S100PBP, NDUFA8, CDR2, QTRT2, SNORD118, AC005519.1, TRD-AS1, PHETA1, NRL, CHMP1A, BHLHE40, KCTD9, ATP10B, FRG1BP, RPS19,
BRF1, DLG5, ENSG00000276690, ABCA3, RRM1, HSPA1A, EDN2, ADAT1, MRPL53, PRKCQ, ENSG00000220483, ENSG00000256966, TEFM, C11orf91, AC022098.4, AZGP1P1, AP003555.1, LINC01465, CACUL1, MRRF, FSCN1, ENSG00000255835, LNCOC1, POM121C, EIF2B1,
HS3ST3A1, ARHGEF10L, TOX, UNC5CL, NMNAT3, C21orf58, ENSG00000278144, LINC02569, ENSG00000198923, DRC3, PCBP1-AS1, RPS25, TMPRSS9, PRICKLE2, SRGAP1, ENSG00000276418, UNC45A, FIS1, PPP4R3A, GRIK4, WASF1, SLC35B2, SYS1-DBNDD2, DEGS1, RAD21,
TRDMT1, FUNDC2, KHK, RNVU1-28, NIPA2, EI24P6, HCG25, PRICKLE2-DT, ENSG00000235214, NQO2-AS1, ENSG00000223976, COA8, ANP32A, CRLF1, C19orf44, MBTPS1, IGHD4-17, RAB4A, LRRC49, H2AC14, PSMG2, NALT1, ANKRD13C, AL049541.1, CXorf58,
HNF4G, AC074099.1, MPHOSPH10, IPO8, ZNF367, DEF8, RUVBL2, SLCO4A1-AS1, SVIL-AS1, RBFA, FRMD8, BUB3, ENSG00000249727, AL161937.1, COQ8B, CDKN2C, MILIP, PRORP, NEMP1, C11orf68, ENSG00000259308, TIPARP, PPP1R12B, COMMD9, ENSG00000224126,
USP3, ENSG00000251583, IER3IP1, ZSWIM2, PLA2G4D, AL359636.1, TRBV3-1, YDJC, ENSG00000225807, LARP7, TMEM69, AP001266.2, MRPL4, PIP5KL1, SFT2D3, LINC01547, BEX1, MYO1C, RPL27P3, MTA3, MYO1G, TRAPPC3L, MCOLN1, RFESD, MT-TN,
MED13L, ENSG00000228350, PTGS2, CNDP2, USP35, CBX1, ENSG00000276535, AP4S1, ENSG00000261611, AK4, RAB4A-AS1, CFAP54, AC242426.3, PIGBOS1, COQ10A, CARS1, ENSG00000279334, THEM6, ZFP62, SLC45A4-AS1, LRRC20, GPN1, BZW2, SERPINI1, LCN10,
CCDC71, EMC1-AS1, IP6K2, ENSG00000268133, ENSG00000241146, TIMP2, C1orf174, HEXD, FAM50A, ILK, RPL15, MCRIP2, MYMK, ENSG00000270332, ENSG00000261549, DNAJB5-DT, NIPBL, ENSG00000253552, METTL15, SNAPC4, ACP6, AGGF1, AKIRIN2, RFX3, BTN2A2,
AMMECR1L, VARS2, AC023394.2, LOC124904795, BRCA2, ABCA11P, PHF12, BTBD2, NTN4, ENSG00000215146, DBNDD1, AL513320.1, JMJD6, METTL22, ENSG00000226856, NUP155, ZPBP, TRAPPC6A, LINC00904, ASAP1, COPS3, ENSG00000225511, POLA1, PSME1, WDSUB1,
MIR1244-2, PPP2R5D, ENSG00000255329, MIR100HG, CTTNBP2, RN7SL1, CDHR3, YIPF1, HSPA5-DT, UCA1, MACF1, ZFAND2A, MAP2K4, TAB1, AC007563.2, DAAM2-AS1, BTN2A3P, GATAD1, C22orf23, MIR4298, RNU6-826P, RLIG1, ENSG00000235105, ITPKB-IT1, PCOLCE,
TREX2, ENSG00000188646, CRTAC1, PRP4K, DIP2A, RPS7, FNDC3B, HAPLN1, MCCC1, WNT2B, LINC01056, ZNF892, MED12, TMPRSS4, PLEKHM3, RN7SL3, NIPAL2, ENSG00000253541, RAD52, DDX21, OCM, LIG3, CHUK, AC131902.1, NCOA7,
SH3BP1, PRRG4, LPAR1, FCHO1, SRP14P3, PARP12, DBF4, LINC00917, AGT, ENSG00000250343, ENSG00000226085, BCL7B, PAM, AHNAK, PPP1R2B, POLQ, COA6-AS1, DNAJB5, AMPD3, PIERCE1, ORC1, IDH3A, MIR4478, LRRC23, TLCD3B,
EZH2, ENSG00000202360, TRNP1, ENSG00000273269, SPC25, ENSG00000267002, MT1X, DENND6A, GSDME, ENSG00000282501, LINC01582, EEF1B2, MAP9, MIR181C, ARL5A, AC122719.2, CDH18-AS1, ERGIC3, CDKL4, PPP4R2, ENSG00000270024, ENSG00000279753, HCFC1R1, TTC14-DT, TBC1D28,
ILRUN-AS1, CAMSAP1, ZSCAN21, ENSG00000281641, ENSG00000236677, KAZALD1, ENSG00000250031, UBE2D2, RNU5E-6P, ENSG00000271099, EIF2A, PLPP3, TENM3, WDR26, ENSG00000224629, TPR, ANAPC7, TMEM161B-DT, TMEM263-DT, ENSG00000233352, AL451074.5, COX10, RN7SL32P, WBP2, MIEF2,
WSB2, NOL10, DNAAF3, MIS12, DDB2, AL592430.1, ENSG00000280035, YTHDF3, GPD1L, IFT54, Vault-3, TRMT1, AL121820.2, RIN3, ZMYM1, AOPEP, ENSG00000230630, SNORD18C, ACOT8, UCHL5, C20orf204, CPSF3, CLNS1A, NOL12, AC134772.1,
AC010761.5, PSMD1, DYNC1LI2, PRELID3BP5, EFCAB7, ENSG00000272933, P4HA2, USP36, IL32, TBPL1, GPR137B, SNHG33, EPCIP-AS1, ANKHD1, DDX4, LYVE1, ZNF792, EGLN3, ENSG00000206828, ENSG00000181222, ENSG00000105889, CHERP, OLFML2B, ZSWIM8, ITM2C,
ENSG00000228829, MIR4519, NMT2, SARM1, SLC24A5, RNU6-619P, DLGAP4, RAD51AP2, BTBD16, MTCO3P12, TSEN54, ZSCAN20, NCOA4, TMEM200C, ENSG00000213120, ATP6V1D, PTPN5, MAGOH, CCNI, WDR36, DHCR7, FEM1A, AP001437.1, FAM76B, MANBA,
HSPA7, CORO7, RAD17, LOC105375875, ENSG00000280215, SLFN12L, ENGASE, ENSG00000279711, SLC29A1, PSMB7, MTCO1P3, ANK1, SELENOM, UBE2N, SNHG7, SART3, SNRPA, TMX4, ENSG00000279836, PEAK1, MIMS2, UBE2E3, H2AC15, ENSG00000244490, ENSG00000258887,
ACSF3, PRKD1, HMGN1P16, P3H2-AS1, ENSG00000273217, ENSG00000239445, RNFT1-DT, ZFTRAF1, AC004803.1, CAPN13, PIK3CA-DT, LINC01168, LINC00112, RNF32, TMEM126A, SNORD13P3, TATDN1, ENSG00000279777, ENSG00000233183, HMOX1, LOC101929408, SEC22B, PITPNM3, ENSG00000261333, ATP5MK,
HSP90B1, TRIM41, DNM1, PPAN, AC007879.2, EPHB2, MALAT1, SLC22A2, ARL14EPL, FMNL1, ADCY7, ARPC5, DEPDC4, KIF20B, SSH1, CYSTM1, MFN1, AHCYL2, CCT7P2, RAB23, ST6GALNAC2, PHF13, SMAGP, FXYD3, RF02164,
AC133550.3, CRYZL1, DDX52, MAT2A, RNF212, ENSG00000223897, KDSR, ZNF417, TIGD6, ACACA, ABLIM1, TUBB2B, BMP4, RPL7A, DNASE1L1, LOC122526780, JOSD2, SLC2A11, TSLIG2, HIBADH, TMC7, MTIF2, ZNF440, ENSG00000268364, TMEM117,
PCED1A, SPTBN2, AC011287.1, VRTN, RAB9A, CWC15, ARID4A, NFKBIZ, BEST1, HDAC9, LINC03002, TRAPPC2L, CARHSP1, OBI1, DDX17, UHMK1, MRPL19, TBC1D23, ENSG00000256950, TSPAN13, TOM1L2, PRPF31, POLR2D, ENSG00000148362, BNIPL,
PPFIBP1, ENSG00000230769, MAN1B1, HSPA5, ZNHIT2, IAH1, RNU2-63P, DDX11-AS1, MIR548H3, DHX36, PPIL1, RBM42, KLHL22, POFUT3, IL20, RRP7BP, ENSG00000270839, TLN1, RNU1-125P, AP4M1, METTL23, DLGAP2, ENSG00000275646, RNF114, PRDM1,
OGT, RMDN2, CNGA3, ENSG00000258048, TAF11, LDLRAD3, ZNF487, CFAP61, GPBP1L1, AC012313.7, ENSG00000251271, SMIM12, SUSD4, TRAF4, NADK2, NPR1, THAP2, RNU6-694P, LOC105370185, RAB2A, OTUD4, LINC01692, USP51, ST7L, ENSG00000249014,
INTS15, RPL35A, NFIA-AS2, PRB3, TMEM121, PHETA2, LHX1, APEX2, GALK2, MIR107, LINC00869, KCNJ3, SLC25A51, ARFRP1, TTLL5, ENKUR, AC103591.3, LYSMD4, ENSG00000236200, RNU7-1, PRKCA, DCHS2, CAD, ENSG00000223867, VDAC2,
USP49, ARL5B, MRFAP1L2, ZNF786, KRT5, NEU1, PXDNL, AC009127.1, NAPA, RAB37, GALT, RN7SL832P, ARPC5L, TM4SF19-AS1, AC067930.1, RNU6-609P, AC254633.1, LRMDA, ADK, CREBZF, ETV2, ENSG00000228045, BEND3, TNKS, ENSG00000278013,
ENSG00000254244, TOR1AIP2, ENSG00000229365, RABEP1, AARD, ELAPOR1, ENSG00000258469, KCNG3, ENSG00000227543, SMG8, ENSG00000251537, ENSG00000214132, FBXL20, HIP1, GOLM1, AC137590.1, AC130343.2, PCBD2, KANSL3, ZBTB22, CREB3L2, DNAH11, PDXDC2P, ENSG00000280778, ELP1,
EPB41L3, GTF2IP4, THBS1, ENSG00000258956, RPUSD4, ENSG00000261147, PHC3, RAB31, IGFBP2, ZC3H11A, LOC124903031, BRD7P5, BMP7, ZC3H11D, IRGM, ENSG00000234350, MEIS1, PLEKHB2, LOC124904154, EED, EEF2, ANO8, SUGT1P4-STRA6LP, CFAP206, ANKFN1,
RAD54L, CEBPA, XIAPP1, CGRRF1, TK2, NPHP3-AS1, ENSG00000283619, DAAM2, AC233728.1, DNAJC19, ELOB, GLB1L, AC104695.4, ZUP1, CENPS, ENSG00000230061, BLOC1S5-TXNDC5, AL157414.2, NPHP3, ENSG00000272446, MIR762HG, ENSG00000223635, TSKU-AS1, C10orf67-AS1, RBKS,
DENND1C, AJ003147.1, LOC102724220, AC124784.1, MTREX, ZNF318, LINC02482, IRF5, TFDP3, NIPSNAP1, RPS18, MBNL3, ENSG00000178636, PHF20L1, ABHD12, ZNF571, AC004053.1, MMP2, FBXL8, CFAP45, ENSG00000230091, ESYT2, WDR90, SYS1, POC1A,
MRPL46, ENSG00000187172, ABCB9, ZNFX1, QARS1, KCNJ11, MIR4492, SEC13, EIF3J, FOSL2, PHF5A, SERPINH1, AL161772.1, ST3GAL2, USP37, PON1, MT-TW, SFR1, ENSG00000260093, RPL35, ZNF324B, HMGCL, LINC01779, ENSG00000237821, BCAN-AS2,
POC5, FAM117A, AC007570.1, RN7SK, VPS37D, AGPAT4, AC010624.2, AC006003.1, TUBA4A, KIF1C, AP000347.2, H2BC5, MTG2, UTP14A, TUFT1, NANP, MOGAT3, CNIH1, MAN2C1, BABAM1, ENSG00000279361, PIK3R3, RNASEH2C, AC023669.1, MCTS2,
DPY19L2P1, RPL17-C18orf32, RNF139, AL603756.1, RPA2, MIR4697HG, AC139530.1, ZBTB9, RNF145, EIF2S3B, RP9P, SRC, FMR1, DGKH, CARD11, ENSG00000230614, C1orf220, METTL3, TIMCC, IL17RA, PRPF19, IKBKB-DT, FCRL3, SMIM2-AS1, GNB1-DT,
ENSG00000237934, TSPAN3, ENSG00000260443, SMARCAD1-DT, SLC25A45, AC087749.2, PLEKHA5, AFAP1, ENSG00000268061, RNU6-813P, TDRKH, NUP42, SNHG29, ENSG00000272762, TMOD3, LMNB1, LINC01162, PROSER2-AS1, STEAP4, LCMT2, PHF20, MT-TI, GSTZ1, RPL7AP80, ENC1,
SDCBP, ENSG00000279988, ENSG00000257137, UBE2V1, ENSG00000224078, CACTIN, BTG3, CCHCR1, WDR53, ENSG00000145979, RAB6A, AC012513.1, ENSG00000231070, CDKN2AIP, RNU6-1164P, LOC105373888, NLRC5, GOLM2, ENSG00000265342, MLH1, ENSG00000180015, AL590714.1, ENSG00000281420, HMGCS1, ENSG00000237212,
NIPSNAP2, IER5L, ENSG00000223935, FBLN7, ENSG00000178660, PRKRIP1, ENSG00000130703, FAM228B, PTPN6, GNPTAB, TTC29, ENSG00000223398, LOC105375635, ENSG00000226986, MIB2, RPGRIP1L, FGL1, CBLL1, GPR153, ZNF565, MED6, LRRC8C, DDX5, ENSG00000212978, SLC25A22,
ABCG2, CEBPB-AS1, IL20RB, OSTC, MTARC1, WBP4, ENSG00000280426, SEM1, ING1, CA4, ARHGEF3, ERI3, AC099329.2, ETV1, RASSF5, HNRNPR, POLG2, LOC105372705, KCND2, SPTAN1, IMP4, HUS1, AC078880.2, CEP126, ZYG11B,
ENSG00000237249, ENSG00000225935, POM121L2, ZNF248, CRISP2, CDS1, ENSG00000270996, DCTN5, AL158151.3, CHST15, PIP4K2B, SIX5, MIR2113HG, RARRES2P6, MIR1245B, CENPQ, AL136360.2, PEX6, ENSG00000274605, AC010976.1, MIR3613, BIRC3, TERF2, COA7, ENSG00000255427,
DROSHA, ENSG00000272269, EXOC8, PIGK, DDX19A, PFDN6, EBNA1BP2, TMEM268, AC005606.1, ENSG00000259943, LINC01961, MIR199A1, GRHL1, RNF13, FOXP3, CEP78, ZNF12, RBM38, CLDN12, AC110023.1, DST, CHURC1-FNTB, PER2, ERN1, CPAMD8,
MICALL2, DNAAF5, THAP8, DDIT3, CMTM7, ENSG00000259687, ABRAXAS1, PRKAG2, ENSG00000258290, CFAP276, CUTA, SRRM5, ENSG00000233806, ZNF76, CENPS-CORT, H3-3A, ENSG00000271991, AZI2, HELLS, THAP12P3, ENSG00000283224, GPHN, ENSG00000224334, P2RY1, MAP4K3,
ENSG00000186940, NFYC, ENSG00000239944, LOC100421093, RPS13, DANCR, AMACR, CEP120, ENSG00000253379, ENSG00000215878, SLC35D4, H2BC11, WFDC3, ENSG00000215905, SCFD1, GRM2, RARG, LOC105373496, TPGS1, TOR1AIP1, CCDC107, ENSG00000279641, DNAJA2, GABBR1, STK25,
ETV5, CREB3L4, ZBED3-AS1, ENSG00000245526, PEX12, RNU6-511P, PELATON, HMMR, MLX, TMEM184C, CCDC163, ALMS1, RBP4, PRCPP1, CRYM, MYO15B, LINC02652, GPR199P, NDC1, RNA5SP218, TRBV9, LOC100128833, HEATR5A, RBM8A, UFD1-AS1,
POLN, LHFPL4, CDH23-AS1, PIK3R4, ENSG00000259322, PIAS2, ADGRE3, ZHX1, AL121761.1, DGKE, ZNF577, CADPS2, UBLCP1, RNA5SP304, CHPT1, BRF2, LRRC58, AL354919.2, ENSG00000270512, GLT8D2, AC092376.1, SNAP25, IPO13, PDCD6IP, TEX22,
ZNF576, CDC34, DFFB, ELL, G6PD, AP001453.1, MRPL18, INTS5, AC068987.2, SND1, B3GALT4, COQ4, AFAP1L2, IGHV1-18, FOXM1, LNC-LBCS, ENSG00000203321, LOC100419977, LIAT1, SLC52A2, LMF1, ZNF559, EOLA2-DT, ATP6V1H, SUMF2,
DPH5, LOC124903931, HCFC2, AC022146.2, RCOR2, ENSG00000248873, POLI, CARS2, ENSG00000237217, LOC101928733, SEMA3F, ANP32E, GHET1, HOXD8, ZNF225, MAP3K8, AC007527.2, LOC400748, ENSG00000261884, SLC50A1, ENSG00000245059, C19orf84, KIF20A, TRPV4, C1GALT1C1L,
PELO-AS1, AC007881.3, XKR4-AS1, ENSG00000215478, ACBD7, DENND3, SH3BGRL2, NAE1, ACACB, ENSG00000260493, ENSG00000215864, MIR148A, TPM4, PRMT3, ENSG00000223734, FZD6, FAM110A, KGD4, ENSG00000215165, ARHGEF39, BLTP3B, ZFP14, SRRT, RINT1, IKZF3,
AURKBP1, ENSG00000267280, ENSG00000259424, B3GNT7, ENSG00000256861, NAV2-AS5, ENSG00000279257, IL40, SCG5, TARBP2, TRAF3, KIAA1549, ENSG00000250634, PRPF6, LOC105375614, TFAP4, FRMD6-AS1, GHITM, SKIDA1, FLT4, PIM1, SIAH2, MIR4512, LOC105373411, HOXC6,
LRPAP1, AC007938.1, MSTO1, ENSG00000243915, DMTF1-AS1, IDE, TNPO1, DCUN1D2, PRMT1, MIR1205, USP7P1, ACOXL, PACC1, HEY2, ENSG00000237580, PDE4DIPP6, PCDHGA11, WARS1, ENSG00000253173, GTPBP1, VEGFA, PITX2, MED29, RNF34, UBE2Q1,
ENSG00000218175, ENSG00000271443, ENSG00000168852, EREG, SUCLG2, TAC1, AC023389.1, PROCR, CEP63, ZMYM6, MRPS23, SNHG21, YPEL4, SCARNA16, SOD2, SLC5A4-AS1, ANKDD1A, ENSG00000250692, LCA5L, NEK3, SHLD3, EIF3M, AC008686.1, ENSG00000233437, PTPRD,
DCTN3, STAG3, TMEM209, PGAM1P5, ENSG00000277524, ARAP2, PSMB3P1, AC108747.1, CD200, EPHA3, KIAA2013, MIR4449, GUSBP11, MRPS9, ENSG00000230571, CCDC51, OCM2, C1orf105, LAMP1, NDUFAF3, MAPK6, ANKRD31, ARFGAP3, ENSG00000267642, RNF149,
FKBP1A, HACE1, TTC13, CAPRIN1, CT62, RN7SL60P, SYP, AC246785.3, RUFY4, MYADM, ECD, ULK3, AKT1, DZANK1, AGBL4, SS18L1, LOC107985028, AL512604.3, SDCBP2-AS1, PARLP2, MRPS18A, CUL2, LDHC, CCDC92, HIBCH,
PRXL2B, AP002340.1, CNOT8, CAVIN2, ENSG00000229060, AC026191.1, SF3B4, RASSF4, MTCH1, PHKG2, ABT1, DDAH2, FKBP2, RETSAT, PRR14, LARS2, LRRC71, LOC101927344, ZBED11, GSE1, NKIRAS2, PPP1R42, AC117394.2, CLN8-AS1, METTL21A,
CLASP1, DDX39B, PYROXD2, RPS21-DT, STIM1, ZNF70, BYSL, PSG10P, BFSP2, RPL29P34, PAXIP1, ENSG00000267325, AC073508.3, ENSG00000227295, ZC3HAV1L, ASGR2, ATP8B1, ACADL, AC233992.3, AC109495.1, TPD52, MAP3K6, CTDNEP1, BBS9, ENSG00000242613,
CRYBB2P1, ENSG00000283411, SMAD1, UBIAD1, TRMT5, SET, SPATA20, IRAG2, RBBP8, ACY1, ENSG00000262099, ENSG00000228067, PGRMC2, NLRP2, NXPE1, CCDC117, GPRC5A, INCA1, ENSG00000266969, POLR3G, LMBR1, MTM1, TRABD2B, ASTE1, TTI1,
SLC27A4, RNA5SP437, AC093152.1, TEF, IP6K1, URB1, CTC1, DBI, CHCHD6, MT-CO3, AL118558.3, RIPOR2, LINC00943, ENSG00000174840, M6PR, ENSG00000239465, VTCN1, CYP4A11, MAP3K7, PROSER1, RFK, POLR1C, ENSG00000245552, ANKRD10, CPED1,
AL138478.1, VMP1, NUDCD2, IL4R, ENSG00000259068, ENSG00000267532, ALS2, PLEKHA3, EDRF1-DT, APOBEC3C, FDXACB1, COXFA4, GTF3C4, C8orf74, RCC2, TGDS, BISPR, CLCN6, LINC02470, ENSG00000261423, IL38, FBXO38, SENP5, C8orf44, HIF1A-AS3,
ZNF778-DT, MIR301B, DCXR, OVOL1, SERINC3, CNNM3, SLC16A6, ENSG00000268723, THEMIS2, ALG5, ENSG00000229989, AC110769.1, ENSG00000278667, STOML1, AC004156.1, ENSG00000224032, ORC3, RBMS1, LOC124904553, CHCT1, RNA5SP237, SEPTIN10, ADGRL4, LOC105370024, FASTKD2,
MPST, AC130710.1, TKTL2, POLB, GALNT8, SETDB2, FUZ, LINC02122, CSTPP1, UBAP2, TMED4, ADGRB3, EXOSC7, LOC105372480, CHMP1B, PTPRH, PPP1R11, ENSG00000234352, OSBPL9, MGAT4B, SEC22A, YTHDC1, ADARB1, ENSG00000266149, ENSG00000279076,
ENSG00000224834, SQLE-DT, GDA, HSPA4, TRBV2, TSN, ENSG00000272772, ALDH7A1P1, THBS3-AS1, LINC03052, ENSG00000261045, YJU2B, ZBTB21, SEC24C, ENSG00000273167, RUFY2, MTHFR, LOC122455340, GPC2, ZNF75D, ANXA3, LINC01757, MINDY1, ENSG00000232117, CANX,
USP40, UFSP1, SETD5, SDAD1, MARCHF10-DT, PHYHD1, AGBL5, CDC73, CCDC134, CYP39A1, PPP2R2A, CAPN10, LINC00485, ZNF252P, APEX1, ENSG00000269954, SNAP29, SYNPO2L, CCDC127, ITGB8, MYL6B, TEX10, HES1, UVSSA, ST8SIA1,
RAB17-DT, PAQR8, PCARE, NPAS3, CFAP184, LETR1, SRL, ARG2, PGAP4, ATG16L1, ENSG00000271938, ZNF614, IL12B, ZNF274, GDE1, CACYBP, IDS, KHDC1-AS1, CCDC121, ENSG00000241095, OSBPL3, IGHV2-26, FAM9C, ZNF549, ENSG00000215049,
LEMD3, COX4I1, ENSG00000232903, KDM4C, OXNAD1, EIF4G2, GNAI2, LINC02282, RBM19, SCAND3, ENSG00000225928, TRIP10, MPHOSPH9, HYLS1, ATP6V1G1, RPL18AP14, CAPS2, MMP21, PTPN23-DT, LOC124903567, EIF2S1, AC135178.2, LYPLA2, ENSG00000251204, AC092535.4,
RPN2, GPR39, AC135050.5, NAPB, LRRC45, ST3GAL5, AC006026.3, FANCA, DMWD, UBXN2B, DNAJC1, DHRS1, PSMA3-AS1, ZNF692, ADPRM, ASB7, MTAP, F11, OSBPL11, DOK6, ZRANB2-DT, NIP7, ITGA2B, CDK11A, MEPCE,
MORN1, USP50, PIP4P1, CDC42EP3, ZBTB4, KLHL27, B4GALT5, MMEL1, ZNF354A, NRF1, ENSG00000251467, ENSG00000231468, SEPSECS, AATF, PARN, ENSG00000225969, LRIG1, ERVK3-1, ENSG00000258759, KANSL1L, MIR9-1HG, NFATC1, LBX2, TRAPPC6B, ELOVL1,
NOM1, FAM25EP, KLF13, BMPR1B, ATP6V0A1, LMBR1L, PFKM, ABCD3, RAP2C, AL357033.3, BLOC1S3, NF2, GCOM1, RBM15B, ARRDC3-AS1, HSD17B7, CA8, VPS4A, ENSG00000261779, SLC4A8-AS1, BAIAP2L2, PRSS46P, MAP7D1, CEP55, YOD1,
RMND5B, WDR27, DET1, MDH2, TXNIP, AL357314.1, PATJ, ENSG00000267121, SNRPA1, TLE3, SLC17A5, GCAWKR, VTRNA2-1, HECTD1, NDRG1, CHD8, CMTM2, AC010223.1, CHD3, CHAF1B, MRPL33, RNF40, ENSG00000213783, BAIAP2, UCKL1,
FAM167A, SLMAP, TTC39C, JTB, ADPRH, DNAJA1P1, CCKBR, ANKRD28, VDAC3, TDRP, GGT1, LINC02125, SF1, FAM120AOS, DUS4L, ITPR2, LRRC72, MBD6, FERMT3, SLC44A3, CIB2, GRB10, NOS3, ENSG00000247324, SPAST,
GSK3B, TMEM79, ENSG00000257465, PLIN2, ZNF483, H2AC20, ATG4B, CRTC3, CKLF-CMTM1, AAAS, ARHGAP17, FAM114A2, ENSG00000280222, OAZ1, ATG16L2, ENSG00000269303, MVB12A, E2F8, SRP9, ZNF669, EMX1, ENSG00000219926, ZBTB8A, R3HDM2-DT, ENSG00000229836,
ANKRD7, POU2F2, ZNF799, THEM5, LYPD5, RFKP3, BBS1, ENSG00000258465, ELN, PAK4, ENSG00000227245, ENSG00000259609, ENSG00000236153, C2orf42, PIP5K1A, NDUFS7, ZNF250, ZNF765, PALLD, ZDHHC24, TSPAN31, CRPPA-AS1, ENSG00000218048, IFRD1, LINC01864,
SELL, HOXC13, AC068831.6, SEMA3D, EBPL, NAA20, NUP133, FER1L5, TMBIM7P, TULP3, COQ7, XKRX, ENSG00000265818, LINC00479, NSMCE2, HEATR5B, NLN, RBMS3, ENSG00000272205, SIL1, ENSG00000278993, LINC02453, SNAPC3, SF3B3, FZD4-DT,
ISY1, PGAP2, KIAA1586, MIR5188, KCNN4, ENSG00000202512, CFAP69, SFMBT1, PEX3, VTRNA1-2, ENSG00000258656, PSMA3, AC116021.1, FBXL14, CDCA3, AC120042.2, AC103724.3, ENSG00000241907, UBR5, GSTM5, SH3BP5-AS1, EEF1E1, SLC38A1, PRTG, GOLGA5,
MIR933, ENSG00000266501, IPO5, UQCC6, ELP3, TAF5L, ATM, TBC1D2B, ZNF121, TBR1, NDUFB3, HOXA4, SLC5A6, ENSG00000253954, CLBA1, PBDC1, ENSG00000259349, LMTK1, AKAP1-DT, COPS4, ATP6V0A4, CUEDC2, ENSG00000227513, SKAP2, ERAL1,
ENSG00000278773, CT45A1, ENSG00000270411, EPB41L4A, STK32B, ENSG00000224367, DRC8, QSER1, MYL12-AS1, ADAM22, NACC1, AC006449.2, LINC00237, RGL3, UNC5A, GLYATL1-AS1, C6orf58, DHCR7-DT, OSBPL8, MT-ATP8, RNA5SP248, AVEN, XIST, ENSG00000229436, ABTB3,
RSAD2, SARAF, ENSG00000255507, AP001172.2, ENSG00000226933, NOTUM, SINHCAF, ANXA2R-AS1, PMEPA1, TAP2, AC006013.1, ID3, PTPN2, MTRF1, ZNF568, CUL4B, PIP4P2, SCART1, MRM3, OXSR1, TTBK2, ATF6-DT, TSPAN4, ENSG00000229931, SZT2,
ENSG00000227790, LOC101927131, TAOK3, ENSG00000282502, ATG3, ZNF281, TMED2, ENSG00000233108, MIS18A, RPAIN, ITPR1, APOL2, SLC18B1, PET117, PRSS21, IQSEC3, SLC39A8, LOC127814295, CUL1, DNAJB9, WFDC21P, CLEC4OP, TAOK2, PELP1-DT, TYW1B,
TIFAB-AS1, OR11L1, ENSG00000279243, ALDH9A1, VANGL2, BBS4, PRDM10, FBXW2, MTCH2, CECR2, MKKS, ENSG00000280367, ILF3-DT, IFTAP, ENSG00000228323, ENSG00000218586, SDR39U1, TXNL1, STXBP3, CLUH, PPP2R2D, NTRK2, FCSK, AC124276.1, LITATS1,
TCP1P3, RPS29P31, RNF215, SLC25A35, SUPT3H, RNU2-51P, SKA3, SWT1, LUZP1, ENSG00000232098, DHX40, MOK, PRELID3B, ZNF165, AMZ2P1, ANKRD42, IGLCOR22-2, MIR135A1, RPL13AP14, RPL35P10, C2orf92, ENSG00000258704, MIR3180-4, ENSG00000213189, P2RY2,
SLC47A2, MID1IP1, PRKAR2A, ZNF764, NME1-NME2, RDH13, SLC13A4, FAM218A, TMEM203, ENSG00000237264, ERC2, ARFGAP2, SLC35F5, ENSG00000233509, CLN5, SLC35B1, NAT1, PANDAR, ZNF526, MAGI1-IT1, ARFIP1, YKT6, KIAA0930, MASP1, ENSG00000205534,
ENSG00000224172, NCKIPSD, ADH5P2, ENAH, ZNF106, RCBTB2, KIZ, TRAPPC14, ENSG00000235901, IDH3B, KDELR1, ENSG00000256963, CSGALNACT2, CPSF7, THSD7A, ENSG00000231712, ZNF783, GPR157, TNKS2, ENSG00000235734, ENSG00000223428, PPP1R12C, TRPC4AP, RPS6KA3, TSTD2,
STRIP2, N4BP2, ENSG00000231231, UBA3, GMEB2, AKAP12, LINC02054, MIR3142HG, MICU2, EIF2AK2, MMP28, AC092295.1, AC012507.3, PLCD4, PREB, H2BC10, RNF216P1, SNORA9, ENSG00000277922, FUBP1, UGP2, KLHL35, ZNF789, ERICH1, ASL,
UPP1, TRIP13, ENSG00000232630, ENSG00000213061, PRB1, ENSG00000265799, CD164L2, ZNF410, TMEM95, BTNL12P, RCHY1, SAT1, MYO18A, MPZ, CREB5, GPALPP1, HMGN5, NAA50P2, RPS2P17, ENSG00000273674, RPL12P12, ENSG00000279011, OSGIN2, NDUFAF4, ENSG00000236648,
CPB2-AS1, LOC105374328, C15orf61, PTH2R, ENSG00000231240, UBE2F-SCLY, LRRIQ3, ZNF18, GABRB3, DYNLT3, ANKRD36, ENSG00000260806, ATCAY, ERLEC1, SHISA5, SPACA9, MADCAM1, MICAL2, RAB10, USP10, MIMS1, AC093512.1, MAPRE1, ENSG00000225813, TRBV5-5,
CPEB1, MLLT1, ENSG00000273259, PABIR1, MIR3189, LINC00879, TTC28, LANCL2, ELAVL2, SDCCAG8, DNASE2B, ENSG00000267648, RTN2, IFT74, THSD1, THTPA, RAD51, VOPP1, TMEM232, EOLA1-DT, SAP30BP, AP2M1, GTF2A2, DOK2, HMHB1,
LAMB1, AC145207.2, STX16, BX323046.1, WWP1, MAGT1, VXN, METTL5, LINC01419, SLC25A15, EARS2, ANKRD54, SLC25A4, AC136628.1, CDC14A, NMNAT2, POLR2B, C1GALT1C1, ENSG00000118990, PLCH2, RN7SL418P, SEC61A2, LPIN1, SLC33A2, ENSG00000233547,
WDR11, ZNF48, CHD9NB, AC009486.1, ENSG00000145075, APH1B, JAG1, WDR7, RHBDD3, TICAM2, ENSG00000267001, AC008438.2, ENSG00000225506, NRN1L, DEDD2, AC051619.8, COL4A1, AC106875.2, AL008638.1, AC104187.1, NOLC1, MDM2, EXOC1, ENSG00000249378, NSMCE1-DT,
AP1S3, EIF4ENIF1, AKR1A1, IMMP2L, H2BC17, ENSG00000233455, ENSG00000228801, MKRN2, SLC26A5, ZNF518A, HIGD1A, ZNF629, TM9SF1, ENSG00000279907, GTF2H1, MAPKAPK3, DDX47, TMEM229A, AC119427.1, LINC01091, LOC124902888, SRSF10, MED4, TMEM212, H2BC7,
CHCHD2, TELO2, AC127894.1, PAK2, SGK1, THAP6, KRABD4, TTC23-AS1, PAK1IP1, ENSG00000237423, UBQLN1-AS1, BBS7, ENSG00000274430, PHAF1, IQGAP2, LOC100419293, ENSG00000251569, METAP1D, SFN, BCL2L11, PGBD1, UQCRC1, TBX15, ENSG00000258677, USP33,
MCAM, AC069213.1, PJVK, COPZ1, RAB3C, FBXO16, USP46, CCDC102A, ZCCHC24, PGK1, LINC02882, ENSG00000279255, NINJ2-AS1, ARAP2-AS1, SREK1, ORAI3, CHEK2, SOCS5P5, WASHC2A, ACOT13, LINC02321, ZFR, ASF1B, ENSG00000205018, LINC01116,
DTWD2, ESRP1, AC016027.1, COL14A1, PCSK6, URB2, UBOX5, GALNS, CHTF8, ZNF736, PEX10, SGSM2, PLAU, LOC283038, LRP10, SLC25A21, ENSG00000279815, LINC03048, SNORD12C, PARPBP, CASC3, UBE2O, THAP10, MAP2, ENSG00000236527,
ZNRF3-AS1, ELK4, SLC5A11, SF3B5, LINC00620, IFT52, PITPNB, XRRA1, H3C9P, OCRL, AL513327.1, TST, C12orf60, TIMM17A, THRA, BEND7, NOL4L-DT, ATG9B, AC011815.1, ENSG00000258813, RBFOX2, PROSER3, ENSG00000253100, NOD1, ENSG00000241318,
KLHDC9, SAC3D1, COPS8, ATP6V0D1-DT, ACAD9, CSRP1-AS1, EPHX2, TZMP1, UROS, SRSF11, RBM5, ZBED3, PRRX1, STAP2, REDIC1, RNPC3-DT, SEL1L2, TMEM120A, SHOC1, MIR4716, PPM1D, HECTD4, SEC23B, RPN1, CAPN15,
SDHAP2, KBTBD7, TIPIN, MIR9-3HG, SENP1, SPOCK1, KRT18P4, XPOTP1, ENSG00000260729, MUS81, GGNBP2, AC104662.2, HMG20A, LINGO1-AS1, BLOC1S2, ELSPBP1, ZNF407, ENSG00000269590, AC027801.3, LOC124906892, ENSG00000259531, CNTNAP4, MAD2L1, AFMID, HIF1A,
SIRT6, CBFB, ARID4B, NUP37, AC010327.5, AL360270.3, C17orf75, RNF139-DT, ST3GAL3, ACKR2, INTS3, ENSG00000277188, ENSG00000261575, MAFF, PURA, ZNF284, SLC12A2, HLA-V, WARS2, PRB2, TUSC3, ZNF836, ENSG00000237021, ZCCHC10P1, BORCS5,
LMO3, ARMH4, ENSG00000180105, SLC44A1, ACTG1P25, ALG10B, PYGM, AL138767.2, PRDM16, ENSG00000254223, BPIFB6, CNTNAP5, PRSS22, SLC12A4, ENSG00000275206, ENSG00000236352, MAPK12, NXN, PRKCZ-AS1, ENSG00000270316, DDX25, SLC18A2, FAM81A, ENSG00000237276, IBTK,
AC110769.2, WDR70, FA2H, ALOX15, PPP4R3B, ENSG00000273184, CADM2, AP1B1, SPATS2, DHX57, RHOC, UFM1, AC005632.5, SCAND1, DNPH1, B3GLCT, HEXA-AS1, HAUS2, AC005342.1, SLC28A2, B4GAT1, HSPA13, ZNF667-AS1, AC244517.9, PIBF1,
PRR15L, ENSG00000263096, AP001107.2, EFCAB10, CIAO3, AC066595.1, AC010333.3, PRRT3-AS1, GATA4, TAT-AS1, XAB2, SMARCA4, PELI3, RTF2, CD34, ENSG00000240790, QRICH1, ENSG00000260669, ENSG00000253897, COX16, ENSG00000256594, SF3A1, ARHGEF10, LRRD1, CHP1,
ADIPOR2, ENSG00000213513, COPB1, ENSG00000258769, KLHL6-AS1, ENSG00000238021, USP42, CIAO2B, CBX2, PAF1, SMG6, PDYN-AS1, C7orf25, ENSG00000280233, GALNT13, LINC01280, PACS2, LZIC, LURAP1, SNHG8, PAK1, PRKAG1, EIF2AK4, ABCB4, TK1,
DNAJB1, TSLIG1, SP100, CD99L2, HTT, RRP12, TACR1, TTC12-DT, IGSF10, ANKS1B, ZFHX3-AS1, TRMT2A, TRRAP, FARS2, CCM2, ENSG00000260338, UBAC1, ENSG00000232187, ATL3, TEKT3, KAT2B, ZNF114, GLI2, FAM13B, RCOR1,
ABHD1, AC092171.4, CTAGE1, PSMD7-DT, SPATA13, ZNF572, STK38, TSPYL5, EGR1, ZNF74, PDIA4, SNORA14B, GLOD4, SLC35B3, ISCA1, NR4A2, NDUFS3, UACA, ENSG00000251345, LIPT2, ILF2P1, INO80E, MIR1343, MIRLET7IHG, NCAPD3,
CYP4F26P, LINC02280, LOC124900270, LRWD1, NAMPT, SARS2, KIF18A, ENSG00000169084, ZNF317, SNORD12B, COQ5, TAP1, ZBTB1, ENSG00000269037, CDYL, ENSG00000274934, AAMDC, SYT7, TRAM2-AS1, MIR5700, QSOX1, GPR17, RNU6-8, RRP7A, POLD4,
ZFAND6, CCDC32, SIAE, ENSG00000215311, GPA33, PAFAH2, PGAM1, ENSG00000176700, SIAH1, GPHRA, ST13, HMCN1, TSNAXIP1, ENSG00000258539, TSPAN2, PPP1R3E, RPL26L1, ENSG00000257433, TMEM135, CNPPD1, DNA2, RPL39, IRX6, VMA22, LINC01451,
MYH14, MIR4673, HERC5, SACK1H, ENSG00000256351, HLF, PPP4R3B-DT, ZNF84-DT, LDC1P, NDUFB9, GPBP1, ENSG00000243810, SACM1L, WDR86, ZDHHC11, SNX16, RNY3P7, NDUFA7, RPL5, ENSG00000277502, SELENOP, ORMDL1, CBX3, FAM24B, SLC41A3-AS1,
CRTAM, SMO, CAP1, SH2D3C, SEPTIN4-AS1, SMG9, VAT1, MIR203A, SUGT1, MOCS2, ENSG00000280607, THOC5, AC025370.1, ASB1, EOGT, RNU2-17P, MT-TE, ENSG00000238166, RAB3GAP2, CBLB, UCHL1, LENG1, MAP3K11, PPP1R7, KRTAP6-3,
OBI1-AS1, CTIF, EFCAB14, MT-TM, DNAJC21, ZSWIM1, RPL34P4, NFE2L2, MORC4, ENSG00000280890, PRDM4, CYBC1, ENSG00000243995, SPINDOC, ERCC6L2, CCND3, ENSG00000256248, MICB, GATA3-AS1, AL031848.2, ZNF593, C9orf40, KCTD2, GRM3, HMGXB4,
CTR9, FBLN1, BTN3A1, C2orf69, ENSG00000253196, RAB27A, SEH1L, ALKBH4, AC010997.5, KLC3, RPL9, MMADHC, KCTD5, SORBS3, YBEY, WDR55, PDCD1, PRKAR2A-AS1, MCM3AP, KLK9, ZNF775, APELA, ARHGEF2, CST4, RBM27,
BCL2L13, LOC100507250, MDH1, LOC124904048, DDX39B-AS1, MYLIP, ENSG00000282995, SF3B1, ARMCX5-GPRASP2, ENSG00000279140, ENSG00000266824, AC078788.2, SALL4, ENSG00000269961, NUDT7, AR, GTF2H4, SUPT4H1, MARCHF6, ZNF337-AS1, RPL13AP3, TUBE1, ZNF551, YARS2, ANAPC1,
ENSG00000280040, ERBB2, SPMIP4, AC005332.1, TDRG1, ENSG00000261349, NDUFB6, DOK1, AC008115.1, SOX12, UNC5B, HACL2, ENSG00000204685, MTBP, LRRC51, PMPCB, LIPA, CDKL5, FBXO36, PGM2, ENSG00000260342, H2AX, CASC2, CTHRC1, H2BC26,
HPSE, AC008735.1, RRAGA, TCEA1, COQ3, USP31

Factor: HSF1 (heat shock transcription factor 1)
